Organism: Rattus norvegicus
Source: Rat Genome Database disease ontology annotations
Evidence codes: ISO sequence orthology

Genes annotated directly (1):
- Nefh (neurofilament heavy chain): ISO from OMIM; ISO from ClinVar PMID:17576681

Disease: Charcot-Marie-Tooth disease axonal type 2CC
A Charcot-Marie-Tooth disease type 2 that has material basis in heterozygous mutation in the NEFH gene on chromosome 22q12.
Identifier: DOID:0110180
Synonyms: Charcot-Marie-Tooth neuropathy, type 2CC; CMT2CC
Parent terms: is a Charcot-Marie-Tooth disease type 2; is a autosomal dominant disease
